Transcription factor: ZNF426 (zinc finger protein 426)
Species: Homo sapiens
Database: ChEA3 tissue library, fibroblast
Content: genes co-expressed with the factor in samples of this tissue

Co-expressed genes (300):
AC112229.1, VN1R107P, RP11-1023L17.2, ASS1P2, RAF1P1, CIMAP1C, ATP5MKP1, RP11-347C12.12, OR2A42, AC254995.1, AC004945.1, RP11-4M23.7, RP11-71C5.2, ZNF441, ZNF891, KRTAP5-9, CCDC180, LCORL, MTND2P29, ZNF397, ZNF506, TIPE1, AC010150.1, EFCAB11, KLRD1,
RP11-111M22.2, ZNF26, ZNF527, ZDHHC15, XKR4, RP11-307A17.2, RP11-893G17.4, RBM22P2, HLA-DQA1, CFAP107, SPATA17, PLEKHD1, PCDHA4, PIAS2, FBXO15, ZBTB25, ZNF268, TAS2R18P, SPN, HTN1, ACOT11, SPIN3, SLC29A4, CD226, RP11-689J19.1,
CNR2, CHST6, RP11-158I9.1, AKR1B15, ZNF345, PGM5P2, MARVELD3, ZNF200, ZNF765, LLNLF-187D8.1, HIF3A, ATP10B, RPS6KA5, GPALPP1, INTU, CFAP69, SHOX, EYS, ZNF100, TNRC6B, RP11-10O17.1, MYLK3, KCNMB1, KCNB1, U2AF1L4,
HNRNPA1P54, KYNU, INO80C, ARID3A, ZNF70, ABHD18, SLFN12L, PLEKHA3, MDM4, TIGD1, OCLN, TRIM72, KLHL33, TNFRSF9, CACNA1D, CHST12, ACSM2A, L2HGDH, CCR4, PDE6A, MOGAT3, TYW5, ZNF320, GS1-114I9.3, ZBTB20,
TIAM2, TTC39C, UNC80, PGBD4, SH2D3A, CCDC122, CNKSR3, ZNF793, DNASE1, ZNF333, REXO1L1P, ZNG1E, CTPS2, PDE11A, MRPS23, ZNF471, CA5A, ANKRD36BP2, CRPPA, ZNF570, TPH2, CD84, PXMP4, PCDHB1, NEK5,
ZC3H11D, N4BP2L2, TRIM41, GABBR2, GCNT3, NOL9, CYP3A5, ZNF814, BRWD1, GOLGA8O, ZNF8, GABRG3, GP2, RP5-994D16.11, CCDC125, ZNF652, ACBD7, CTCFL, IGFL4, CLOCK, SLITRK5, C4BPB, C2orf81, IKZF3, RAD51C,
MIA2, TNFRSF25, GADL1, ERCC4, KIAA1210, STRIP2, GDPGP1, CFAP68, RP11-536C10.3, SLC36A2, RP11-153M7.3, ZNF519, TMEM68, CDKAL1, RP11-161H23.8, LANCL3, ASPA, NOS1, AC008072.1, FAM221A, USP33, C4orf36, AGBL1, MPV17L, ASB3,
TPTE2, POU2AF1, ZBTB8B, LRRTM4, ADNP, CIITA, METTL6, RBM20, SUZ12P1, UNC13C, LIPH, KIR3DX1, RPL32P3, ZNF264, ARHGAP15, TSLIG1, TOX4, AC000367.1, SCIMP, ANKS1B, SACK1F, NOCT, FFAR2, FAABTP, BTBD7P1,
SPATA6L, LDHAL6CP, GLIPR1L2, SYT14, DCUN1D3, RNFT2, C16orf54, PDZD7, ZNF483, TRIM38, ZNF562, MGAT4C, TNFRSF13C, ZNF546, TBC1D32, ZNF578, HERC2P5, CNKSR2, RGS9, SPATA4, KSR2, STARD9, COL28A1, TRIM33, RSRC1,
DR1, RP11-93O17.2, ZNF713, MCF2L2, PER2, HERC2P8, NPFFR1, KLHL30, GPR82, CARD8, ARHGEF26, AL023806.1, NTRK3, IYD, IVD, ZNF587, PTAFR, FAM124A, SLC30A7, BCDIN3D, PPM1N, SLC3A1, B4GALNT2, ZSWIM1, CCNC,
DNMT3A, IZUMO2, TTC7B, FRG1GP, SLITRK4, ZYG11A, PARP15, HELB, EPB41L4A, COL19A1, SULT1A1, MORN3, FAM228B, ZNF280B, FBXO48, METTL2A, CFAP221, ACSF3, FGF8, HAPSTR1, NMD3, OPHN1, GYG2P1, FSIP2, TRIM73,
RHD, SLC13A5, CTD-2521M24.4, RIPOR2, SCARF1, MTO1, MAST4, TRMT10B, ZBTB37, KCNJ3, CDC20B, LRRC37A, DDX52, MTRFR, SPIRE2, SLC17A4, CDC42SE2, TIMM50, TMEM182, STXBP4, FER1L5, TIAL1, HTRA4, LINC02210, STK33
